# ductal carcinoma in situ

Organism: Rattus norvegicus
Source: Alliance of Genome Resources disease annotations
Evidence codes: IEA electronic annotation; IEP expression pattern

A breast carcinoma in situ that is characterized by being non-invasive, not having spread outside of the duct into the surrounding breast tissue, has material basis in abnormally proliferating cells, derives from epithelial cells.

Associated genes (54):
- Tp53 (tumor protein p53): marker via orthology, IEA based on TP53 (Hsa)
- Akr1c3 (aldo-keto reductase family 1, member C3): marker via orthology, IEA based on AKR1C3 (Hsa)
- Stat5a (signal transducer and activator of transcription 5A): marker via orthology, IEA based on STAT5A (Hsa)
- St14 (ST14 transmembrane serine protease matriptase): marker via orthology, IEA based on ST14 (Hsa)
- Bnip3 (BCL2 interacting protein 3): marker via orthology, IEA based on BNIP3 (Hsa)
- Flt1 (Fms related receptor tyrosine kinase 1): marker via orthology, IEA based on FLT1 (Hsa)
- Rb1 (RB transcriptional corepressor 1): marker via orthology, IEA based on RB1 (Hsa)
- Socs2 (suppressor of cytokine signaling 2): marker via orthology, IEA based on SOCS2 (Hsa)
- Hoxb13 (homeo box B13): implicated via orthology, IEA based on HOXB13 (Hsa)
- Mmp2 (matrix metallopeptidase 2): marker via orthology, IEA based on MMP2 (Hsa)
- Akr1c19 (aldo-keto reductase family 1, member C19): marker via orthology, IEA based on AKR1C3 (Hsa)
- Fosl1 (FOS like 1, AP-1 transcription factor subunit): marker via orthology, IEA based on FOSL1 (Hsa)
- Klk10 (kallikrein related-peptidase 10): marker via orthology, IEA based on KLK10 (Hsa)
- Rela (RELA proto-oncogene, NF-kB subunit): implicated via orthology, IEA based on RELA (Hsa)
- Mmp9 (matrix metallopeptidase 9): marker via orthology, IEA based on MMP9 (Hsa)
- Erbb4 (erb-b2 receptor tyrosine kinase 4): marker via orthology, IEA based on ERBB4 (Hsa)
- Birc5 (baculoviral IAP repeat-containing 5): marker via orthology, IEA based on BIRC5 (Hsa)
- Socs3 (suppressor of cytokine signaling 3): marker via orthology, IEA based on SOCS3 (Hsa)
- Ptges (prostaglandin E synthase): marker via orthology, IEA based on PTGES (Hsa)
- Erbb2 (erb-b2 receptor tyrosine kinase 2): marker via orthology, IEA based on ERBB2 (Hsa)
- Top2a (DNA topoisomerase II alpha): marker via orthology, IEA based on TOP2A (Hsa)
- Tff1 (trefoil factor 1): marker via orthology, IEA based on TFF1 (Hsa)
- Cdkn1a (cyclin-dependent kinase inhibitor 1A): marker via orthology, IEA based on CDKN1A (Hsa)
- Timp2 (TIMP metallopeptidase inhibitor 2): marker via orthology, IEA based on TIMP2 (Hsa)
- Akr1c12l1 (aldo-keto reductase family 1, member C12-like 1): marker via orthology, IEA based on AKR1C3 (Hsa)
- Ang2 (angiogenin, ribonuclease A family, member 2): marker via orthology, IEA based on ANG (Hsa)
- Tymp (thymidine phosphorylase): marker via orthology, IEA based on TYMP (Hsa)
- Ar (androgen receptor): marker via orthology, IEA based on AR (Hsa)
- Akr1c3l1 (aldo-keto reductase family 1 member C3-like 1): marker via orthology, IEA based on AKR1C3 (Hsa)
- Pak2 (p21 (RAC1) activated kinase 2): implicated via orthology, IEA based on PAK2 (Hsa)
- Timp4 (TIMP metallopeptidase inhibitor 4): marker via orthology, IEA based on TIMP4 (Hsa)
- Akr1c1 (aldo-keto reductase family 1, member C1): marker via orthology, IEA based on AKR1C3 (Hsa)
- Bcl2 (BCL2, apoptosis regulator): marker via orthology, IEA based on BCL2 (Hsa)
- Brca1 (BRCA1, DNA repair associated): marker, IEP PMID:25861310
- Notch4 (notch receptor 4): implicated via orthology, IEA based on NOTCH4 (Hsa)
- Vegfa (vascular endothelial growth factor A): marker via orthology, IEA based on VEGFA (Hsa)
- Ccnd1 (cyclin D1): marker via orthology, IEA based on CCND1 (Hsa)
- Ccnd2 (cyclin D2): implicated via orthology, IEA based on CCND2 (Hsa)
- Hif1a (hypoxia inducible factor 1 subunit alpha): marker via orthology, IEA based on HIF1A (Hsa)
- Brca2 (BRCA2, DNA repair associated): implicated via orthology, IEA based on BRCA2 (Hsa) | marker, IEP PMID:25861310
- Prkca (protein kinase C, alpha): marker via orthology, IEA based on PRKCA (Hsa)
- Akr1c13 (aldo-keto reductase family 1, member C13): marker via orthology, IEA based on AKR1C3 (Hsa)
- Ang (angiogenin): marker via orthology, IEA based on ANG (Hsa)
- Casp6 (caspase 6): marker via orthology, IEA based on CASP6 (Hsa)
- Akr1c14 (aldo-keto reductase family 1, member C14): marker via orthology, IEA based on AKR1C3 (Hsa)
- Src (SRC proto-oncogene, non-receptor tyrosine kinase): implicated via orthology, IEA based on SRC (Hsa)
- Socs1 (suppressor of cytokine signaling 1): marker via orthology, IEA based on SOCS1 (Hsa)
- Areg (amphiregulin): marker via orthology, IEA based on AREG (Hsa)
- Erbb3 (erb-b2 receptor tyrosine kinase 3): marker via orthology, IEA based on ERBB3 (Hsa)
- Ptk2 (protein tyrosine kinase 2): marker via orthology, IEA based on PTK2 (Hsa)
- Tert (telomerase reverse transcriptase): marker via orthology, IEA based on TERT (Hsa)
- Ptgs2 (prostaglandin-endoperoxide synthase 2): marker via orthology, IEA based on PTGS2 (Hsa)
- Anxa1 (annexin A1): marker via orthology, IEA based on ANXA1 (Hsa)
- Pgr (progesterone receptor): marker via orthology, IEA based on PGR (Hsa)

Identifier: DOID:0060074
Synonyms: DCIS; ductal breast carcinoma in situ; Intraductal Carcinoma; intraductal carcinomas; noninfiltrating intraductal carcinoma; noninfiltrating intraductal carcinomas
Parent terms: is a breast carcinoma in situ; is a Ductal Carcinoma
Child terms with annotated genes: mammary Paget's disease (1)
